Organism: Homo sapiens
Source: ChEA3 tissue library, cervix
Content: genes co-expressed with the factor in samples of this tissue

Co-expressed genes (300):
RASA1, CFAP97, WDFY1, RSPRY1, METTL14, CLOCK, NAA15, PAFAH1B2, SCYL2, EXOC5, TAF1B, KLHL27, TMTC3, HBS1L, VEZT, SPCS3, EFR3A, REEP3, ZNF542P, MBOAT2, MIB1, KATNAL1, PCNX4, C18orf54, UBA6,
KPNA3, GJC1, RAP2A, SMAD5, POPDC1, ARMC1, CBFB, IGF2BP2, G2E3, MAGEE1, ARG2, ELOVL4, KIF3A, PAFAH1B1, PAPOLA, TOPORS, NAA30, ZNF730, IMPACT, PI4K2B, HMGXB4, NCKAP1, MFN1, RWDD4, SDR42E1,
G3BP1, MACROH2A2, ARL6, PRIMPOL, ARHGAP29, ITCH, ABCE1, GSTCD, PSMD12, SOCS4, YTHDC1, GNB4, PCDHAC1, TMX3, TBL1XR1, ZNF518B, CGGBP1, GRIP1, SMC2, BRD10, SPIN1, HMGA2, MCC, SLC25A40, ZNF878,
GUF1, RAP1GDS1, ZNF721, PTBP3, GTF2H3, TRAPPC6B, PFN2, UBLCP1, CAMK2N1, WASF3, B3GALNT1, ALS2, SUPT20H, C4orf46, GPR180, TRNP1, DCK, STAM2, ARSJ, AKAP11, ZNF510, RBBP8, ZNF443, STEAP1, SLC26A2,
TFPI2, ZNF658B, FBXL21P, XRN2, NUP54, PHYHIPL, TBX18, CTCFL, ARHGAP5, FGF5, B4GALT6, GSK3B, TRIP12, DZIP1, TEX10, DNAJC25-GNG10, BEX1, LATS1, RPSAP52, STRN3, ATP13A3, FBXO11, NAA50, EVA1A, FAM3C,
ASAP2, MAD2L1, CTSV, CD2AP, TDRP, TMED8, EIF5A2, ELMOD2, INPP4B, ZNF85, SMC5, ARL5A, ACTR3, PPM1A, SNX14, YWHAZ, ZNF658, LNX2, STEAP1B, RMI1, EIF1AX, CRYBG1, OTUD4, SUPT16H, HYCC1,
STYX, VIRMA, APCDD1L, PCYT1A, SMARCAD1, CPNE3, DCBLD2, SMARCA5, VGLL3, PTHLH, CNTNAP3P2, SSR3, ABHD10, CENPE, SYCP2, ARHGEF35, MATN3, RPL7AP28, SP3, KIF5B, PLAA, PPP1R14C, SH3YL1, ELAVL2, GCNT1,
KLHL9, WIF1, ZYG11B, BNC1, ALKBH8, PPP2R5E, BNIP3P17, CTD-2623N2.3, MYO1B, PIK3CA, RTTN, UGCG, CCDC8, RASA2, MARCHF7, CTSC, RAB38, CUL3, BTBD7, RBM46, CAV2, UHMK1, ARL4C, ZNF189, STON2,
RTCA, FRYL, TFAM, RPL36AP15, KCNQ5, NEDD1, NAPEPLD, PCDHGC5, ANKRD50, VSTM2L, RAG1, INSYN2B, PAK2, SCOC, MSANTD4, PAQR9, PPFIBP1, RIOX2, ZBED2, QKI, RSPO4, NAA20, VPS4B, SYNCRIP, RAB10,
DDX50, SPRED1, KLHL5, PDS5A, CYGB, DDX18, KDF1, ZNF732, ATP11B, SERPINB7, PRORP, PRNP, MBNL1, KYAT3, CLDN12, CDC50B, RIPPLY2, ZNF148, LAMA3, ZNF879, QRFPR, LUZP1, FRRS1, RPS26P4, GSTP1,
CAV1, PRPF40A, SERTAD4, CDC42, TRPC1, LRRC8C, BEX2, FLRT3, DCUN1D1, SREK1IP1, PALM2AKAP2, PHACTR2, RADX, TNIK, VEGFC, BLOC1S5-TXNDC5, ACTR10, RP11-478C6.6, GPR19, CARNMT1, OSBPL11, GINS1, UBE2D3, RBM27, RBM11,
SH2D5, ZNF92, TMEM184C, CAMSAP2, IGFBPL1, NETO1, UBE2K, RAB22A, FAM3C2P, EMBP1, FGD6, LAMC2, ARL9, NHLRC1, GABRA5, LIG4, AFF4, FLRT2, TRAM1L1, ZNF560, AZIN1, MOB3B, ADGRF4, LGALSL, OVOL2

Transcription factor: REST (RE1 silencing transcription factor)
